Thenyldiamine H1-Antihistamine Action
Mus musculus, SMPDB, Enrichment Map gene sets

Identifier: SMP0062624
Note: members projected from human orthologs

Genes (8):
- Gnaq (guanine nucleotide binding protein, alpha q polypeptide)
- Gnb1 (guanine nucleotide binding protein (G protein), beta 1)
- Gng2 (guanine nucleotide binding protein (G protein), gamma 2)
- Hrh1 (histamine receptor H1)
- Itpr1 (inositol 1,4,5-trisphosphate receptor 1)
- Nfkb1 (nuclear factor of kappa light polypeptide gene enhancer in B cells 1, p105)
- Plcb1 (phospholipase C, beta 1)
- Prkcb (protein kinase C, beta)
